# Ets1 (Ets proto-oncogene 1, transcription factor)

Organism: Mus musculus
Source: ChIP-Atlas target genes
Method: ChIP-seq peaks within 1 kb of the transcription start site, averaged over public experiments; at most 1,000 genes are listed

Genes ranked by mean peak score (1000):
Ankrd24 Sirt6 Pih1d2 Nkapd1 Txnl4b Dhx38 Nop14 Grk4 Fyco1 Eapp Tmem229b Nme1 Scrib Hjurp A730008H23Rik Krr1 Dynlt2a2 Dynlt2a3 Mrpl39 Ap4e1 Tcte3 Cltc Snrnp200 1810024B03Rik Tut7
Amz2 Klhl20 Sf3b2 Ermard Ndufs2 Ermardl1 Dhx8 Ssbp1 Mff Smg7 Ermardl2 Kctd5 Mrpl44 Dcp1a Rpl27 Utp3 Sympk Foxa3 Zfp335 Slc39a13 Cpsf1 Calm3 Ppip5k2 Gin1 Prmt6
Srp19 BC003965 Tatdn3 Nsl1 Ddx20 Rpl32 Sfswap Trp53rkb Chordc1 Palb2 Dctn5 Snrpc Kdm5a Frg1 Sf3a3 Uspl1 Med17 A130010J15Rik Nuf2 Sspn Nip7 Cog8 Rmnd1 Dcph1 Mettl25
Ccdc59 Zfp668 Zfp646 Atg16l1 Kif3b Ddx46 Tex14 Sde2 Exoc7 Ift46 Gbp4 Dync2i2 Ddx18 Psmd12 Exosc4 Chmp4b Ublcp1 Htra2 Ing4 Cops7a 9430015G10Rik Tcf3 Rps17 Prepl Camkmt
Dock10 Usf1 Mrpl52 Slc35a1 Adrm1 Nek4 Arhgap30 Rad1 Brix1 Ube2j2 Exoc5 Ap5m1 Grcc10 Cox7a2 Lamtor3 Zfp408 Mcm7 Ap4m1 Pierce2 Ccpg1 Rbks Babam2 Pigm Clptm1l Rpl29
Pemt Dguok Drg2 Acap1 Pomp Wdr27 1600012H06Rik Yipf2 Timm29 Hspa4 Tespa1 Gatb Tmem258 Fen1 Gtf3c6 Arpc2 Ube2f Nudcd3 Eif1ad Banf1 Ap1g1 AI467606 Tbck Aimp1 Snrpd1
Cdk11b Ncbp2 Ncbp2as2 Rps7 Snx17 Eif2b4 Tsnax Cnpy3 Bms1 Isca1 Ndufb5 Mrpl47 Ybey Mcm3ap Hmg20a Ndufa9 Rdm1 Taco1 Ndufv1 Peak1 Ndufb3 Hycc2 Cacybp Polr3b Ppp1r11
Isy1 Gabpb2 Uchl5 Ro60 Vcpip1 Lat Phb2 Emg1 Gspt1 Ap2m1 Nfat5 Med18 Adprs Spty2d1 Cdca7 Trip4 Ndfip2 Nudt13 Trim41 Ndufs7 Mfsd8 Banp Mrpl1 Polg Rpl34-ps1
Rpl34 Prkag1 Wdr75 Zfp384 Nol12 Slc5a6 Atraid Aurkaip1 Abhd18 Odad1 Shprh Nup54 Vta1 Dnajc24 Rer1 Morn1 Mterf1b Lsm5 Ndufs1 Eef1b2 Mrpl12 Btrc Aaas Rbsn Mob4
Slc33a1 Mrpl30 Mitd1 Uba5 Acad11 Ptcd2 Mrps27 Dus1l Atg101 Las1l Prrg2 Nosip Jrk Psmg1 Haus6 Sphk2 Fndc11 Polr3a Cnot10 Slc25a32 Dcaf13 Rps19bp1 Gar1 Med6 Unk
Exd2 Riok2 Tmf1 Zc3h15 Kif2c Tfb2m Cnst Fkbp1a Rbm34 Mterf1a Acbd5 Rps26 Mrpl10 Lrrc46 Zfp560 Mrpl20 Thg1l Fbxw2 Art2b Exoc2 Ostc Kbtbd7 Ankrd13c Galk2 Cops2
Crebl2 Tor1aip1 Rpl37 Mrps18c Helq Fra10ac1 Trmt2a Ranbp1 Sec61a1 Rps20 Rraga Atxn2l Opa1 Vps52 Rps18 Ncstn Copa Pex3 Adat2 Supt7l Slc4a1ap Pafah2 Wasf1 Cdc40 Mtg1
Mief1 Dvl3 Vti1b Zbtb40 Cstf2t Snrpb2 Ccni 2010109A12Rik Hnrnpf Ippk Tor1aip2 Rac1 Cap1 Cyb5r4 Srsf7 Surf6 Cct8 Tomm22 Mtmr14 Psmd3 Timm13 Tnpo3 Usp4 Ipo8 Tfpt
Prpf31 Mmachc Ccdc163 Rps3a1 Rpl18 Dnajc11 Ppp6c Med4 Mef2a Snrpe Pigc 4930558K02Rik Usp5 Cdca3 Parl Zcwpw2 Azi2 Tomt Lamtor1 Dhx33 Dync1i2 Ubr1 Erlin2 Eif3f Rangap1
Spink10 Fbxo38 Smim8 Tufm Rpia Rrp15 Tnfaip1 Ift20 Rnf185 Card6 Zc3h10 Timm10 Trmt10c Creld2 Alg12 Msh6 Dffb Cep104 Zfp623 Prcc Wdr36 Gtf2h3 Eif2b1 Ttpal Hspe1
Hspd1 Trp53rka Tmem115 U2surp Tma16 Ep400 Tpp2 Gle1 Elf2 Rnpc3 Ythdf2 Ifrd2 Scyl3 Ppil3 Nif3l1 Exosc10 Eif4a1 Psma6 Gorasp2 Man1b1 Rchy1 Nedd8 Gmpr2 Alyref2 Rbm45
Itk Limd2 Ubac2 Hinfp Nsfl1c Washc1 Fbxw7 Tti2 Zbtb45 Mynn Nedd9 Zmpste24 Hemk2 Arap1 Dock2 Secisbp2 Ccdc126 Cep128 Aacs Top3b Trappc9 Asmt C330018D20Rik Ppp4r3b Gtf2b
Rfesd Myl12a Taf6 Cnpy4 Prpf19 Ube3c Naa35 Zfp622 Ndc1 Cenps Thumpd3 Cox18 Tmem222 Lsg1 Senp1 Pfkm Pold3 Sdad1 R3hcc1l Mysm1 Ark2n Usp30 Ski Tssk6 Ndufa13
Dhodh Gabpa Atp5pf Lrwd1 Alkbh4 Zfc3h1 Thap2 Polr2j Psmf1 Rwdd3 Gabpb1 Poldip3 Wdr37 Caprin2 Zfp655 Spg11 Mrps33 Epn1 9130401M01Rik Ywhag Polq Gpatch2l Polr2m Sys1 Unc50
Coa5 Pcbp2 Zfp7 Zfp868 Dhx16 Abhd4 Nsun4 Arl8b Orc5 Dad1 Tbpl1 Ccar2 Trmt112 Prdx5 Wdr25 Wars1 H4c14 Slc2a3 Wdr70 Rps19 Mdm4 Pgs1 Ints12 Gstcd Brd7
Kmt2a Cdk5rap2 Tmco1 Gmfb Emc7 Vcf1 Mtnap1 Ttc13 Arv1 Wdr43 Exosc6 Tmem203 Ndor1 Psme3 Gbp9 Mettl3 Prkab1 Zpbp Orc4 Mbd5 Cep41 Napg Sema4d Naca Rttn
Ate1 Lonp2 Bclaf1 Dpp9 Phb1 Nup153 Hif1an Phf12 Oasl1 Golga3 Ncln Cfap20 Eif2s1 Atp6v1d Zfpl1 Cdca5 Ubl7 Klhl18 Kif9 Rad21 Sugct Mplkip Zfp13 Mmaa Abhd8
Nvl Nub1 Btbd8 Nol8 Cenpp Mrps23 Rab33b Kti12 Wdr45b Skic2 Nelfe Zfp959 Ppan Ubox5 Fastkd5 Nudt5 Cdc123 Zfp148 Mtbp Mrpl13 Lig4 Zfp513 Rps27rt Rab13 Pex12
Pradc1 Cct7 Tex10 Trub2 Ddost Zfp512 Cyren Cd2bp2 Nsa2 Gfm2 Gtpbp4 Zscan25 Zbtb17 Ptpn2 Hint3 Rapgef6 Fam149b Ecd Tln1 Creb3 Pou2f1 Utp20 Zzef1 Cyb5d2 Prkacb
Ndufaf1 Dclre1c Denr Psmc4 Kri1 Dpp8 Smug1 Stx8 Cfap52 Ercc1 Gne Mettl6 Eaf1 Nsun5 Calcoco1 Tmem43 Chchd4 Vps29 Rad9b Itpkb Nprl2 Cyb561d2 Med23 Yars1 S100pbp
Vipas39 Ahsa1 Rps3 Mtmr2 Ubxn4 Eif4e2 Gale Gtf2h4 Chmp5 Bag1 Cant1 Rnf14 Sec31a Shoc2 Bbip1 Nceh1 Fancd2 Emc3 Phf5a Aco2 Pigbos1 Pigb Cdk7 Aspscr1 Zfp119a
Ccnt2 Sh3gl1 Pxylp1 Nr1h2 Nup58 Mcrs1 Ap2s1 Vrk1 Stoml2 Trp53 Riok1 Cage1 Fam168a Cradd Ppp1r16b Rexo4 Mis18bp1 Mrpl21 Ighmbp2 Sdhaf3 Ubxn1 Stau1 Ift56 Pyroxd1 Mtmr9
Fbxo22 Psmc2 Pramel12 Rexo1 Pdss1 Traf3ip3 Eif3e Serbp1 Ccz1 Ap1m1 Cstf1 Aurka Tut1 Tasor2 Cdc34 Nat10 Ska3 Mrpl57 Zfp62 Rbm25 Nopchap1 Grap Arih1 Ddx47 Ddx55
Smarcd1 Fam227b Dtwd1 Supt4a Ptprf Polm H4c3 Ints9 Hmbox1 Saal1 Il16 Gins3 Sec22b Dedd Mrps31 Terf2 Aggf1 Tbc1d13 Cdk12 Fem1a Actr2 Naa60 Ino80c Rnaseh2b Snx27
Desi2 Prpf18 H1f2 Dcaf10 Tatdn2 Mars1 Tfip11 Hsph1 Ptrhd1 Cenpo Itgb3bp Efcab7 Rrp1 Nfxl1 Szt2 Med8 Wrap53 Luc7l Utp23 Arhgdib Stam2 Afg1l Cherp Pigo Mcl1
Sass6 Slc25a38 Khdc4 Ccdc88b Pnkd Vamp4 Rpl26 Exoc1 Tssc4 Stat3 Sirt2 Nfkbib Lsm2 Rnf115 Polr3c Snrpd3 Gucd1 Snrnp27 Eif3g Ccdc86 Rcc1l Sh3bp5 Nolc1 Taf3 Gtse1
Bod1l Rpl23 Zfyve1 Ncbp3 Stk40 4930453N24Rik Rexo5 Eri2 Fubp3 N4bp2l2 Dnajc14 Lsm10 Rrp8 Ilk Sft2d1 Sharpin Maf1 Ost4 Eif4a3 Phf23 Gpatch4 Srfbp1 Gfus Cep120 Limk2
Tmem68 Tgs1 Zfp865 Cwc22 Rpl11 Klhdc4 Endov Rpl15 Nkiras1 Asb6 Ifnar1 Kdm1a Cog3 Gtf2a1 Ube2v1 Dnajb6 Ints4 Rsbn1 Rasal3 Atf4 Tmem198b Bcl7b Ttc4 Tmem39a Rps14
Chchd5 Arhgap11a Ppme1 C2cd3 Mapk1ip1l Aamp Mettl23 Daxx Champ1 Thap7 Adnp Fhit Dnajc2 Rpl9 Med7 Lias Neurl4 Dars1 2810408A11Rik Tmed2 Tmem208 Mrpl58 Fbxl9 Chmp6 Pgap3
Usp48 Shld1 Atr 1700065D16Rik Tgoln2 Tgoln1 Ppp4c Gtf3c2 Sppl2a Utp15 Ubqln4 Lamtor2 Caap1 Ankra2 Ssu72 Slc15a4 Bin2 Rasgrp2 Eif2b5 Ddx24 Zfp317 Lrrc8a Vps26c Ints1 Atg5
Ubfd1 Ears2 Zfp518a Zfp740 Slc39a11 Psmd6 Tomm20 Lrrc51 Polr2a Mtres1 Hikeshi C87436 Rnf123 Oser1 Trmt10a Ipo7 Exoc3 Ric8b Ddx5 Cep95 Togaram1 Klhl28 Zfp24 Tinf2 Rassf5
Oxnad1 Dph3 Diaph1 Cyrib Rpl6 Zgpat Arfrp1 Ube2g2 Dohh Srd5a3 Ccp110 Strn Lrrc59 Amn1 Med25 Plaa Myl6b Ndufs3 Kbtbd4 Afmid Nudt15 Josd2 Zfp180 Chfr Vps33b
Rab5if Rnf187 Dclre1b Ap4b1 Ltn1 Ccdc181 Rpf1 Noazfp Nudcd1 Eny2 Pigq Samsn1 Ccdc97 Zpr1 Cfap97 Wdr4 Mttp Prdm4 Cipc Kifc1 Tecpr2 Cinp Ccnt1 Rbck1 Spi1
Pik3ca Xtbd1 Trmt6 Mcm8 Stx16 Ift88 Kdm4d Cwc15 Asb1 Nup214 Thrap3 Abtb1 Ppp1r10 Ttc14 Nucb1 Gtpbp2 Mst1 Rtel1 Zc3h18 Usp16 Nup133 Usp8 Abcf2 Trip12 Fbxo36
Jmjd7 Zfp113 Nelfa Cdiptos Cdipt Pmpca Entr1 Ube2d3 Dgat1 Inpp5k Wdr76 Mfap1a 2810021J22Rik Pak1ip1 Insig2 Dnlz Zbtb9 Lnpep Uvssa Akap10 Zfp398 Prdm15 Gpn3 Fam216a Slc61a1
